Curated Gene Ontology annotations of one organism
Evidence codes: ISS sequence or structural similarity

ATP hydrolysis activity (molecular function, GO:0016887)
- NS1 (Initiator protein NS1): enables, ISS

host cell nucleus (cellular component, GO:0042025)
- NS1: located in, ISS

Organism: Feline panleukopenia virus (strain 193)
